GO term: acid phosphatase activity
Species: Sus scrofa
Database: Gene Ontology annotations
Description: Catalysis of the reaction: an orthophosphoric monoester + H2O = an alcohol + phosphate, with an acid pH optimum.
Identifier: GO:0003993
Parent terms: is a phosphatase activity
Aspect: molecular function
Evidence codes: IBA biological aspect of ancestor; IEA electronic annotation; ISS sequence or structural similarity

Genes annotated directly (7):
- ACP4 (acid phosphatase 4): enables, IBA
- ACP7 (acid phosphatase 7, tartrate resistant (putative)): enables, IEA
- MDP1 (magnesium dependent phosphatase 1): enables, IBA
- ACP3 (acid phosphatase 3): enables, IEA; IBA
- ACP1 (acid phosphatase 1): enables, IEA; ISS
- ACP5 (acid phosphatase 5, tartrate resistant): enables, IEA
- ACP2 (acid phosphatase 2, lysosomal): enables, IEA
